GO term: positive regulation of protein catabolic process in the vacuole
Species: Candida albicans SC5314
Database: Gene Ontology annotations
Description: Any process that activates or increases the frequency, rate or extent of protein catabolic process in the vacuole.
Identifier: GO:1904352
Synonyms: up regulation of protein catabolic process in the vacuole; up-regulation of protein catabolic process in the vacuole; upregulation of protein catabolic process in the vacuole
Parent terms: is a positive regulation of protein catabolic process; is a regulation of protein catabolic process in the vacuole
Regulates: positively regulates protein catabolic process in the vacuole
Aspect: biological process
Evidence codes: IEA electronic annotation

Genes annotated directly (1):
- TRY3 (Try3p): acts upstream of or within, IEA
